Gene set: WDFY3
Species: Homo sapiens
Database: Enrichr library BioPlex 2017
Set type: proteins that physically interact with the named protein or belong to its complex
Resource: http://bioplex.hms.harvard.edu/

Genes (20):
SLC2A12, DEF8, ICAM1, FLCN, DCAF6, HLA-B, CD79B, DPYSL4, ALG13, HERC1, PDCD1, DMWD, WDR75, APAF1, VCAM1, P2RX2, HLA-E, RHOT2, DYNC2I1, DDX11
